# PD083330

Organism: Homo sapiens
Source: Probes & Drugs

Targets (5):
- CDK2 (cyclin dependent kinase 2): biochemical pActivity 6.3
- CDK1 (cyclin dependent kinase 1): biochemical pActivity 4.83
- CCNB1 (cyclin B1): biochemical pActivity 4.83
- CCND1 (cyclin D1): biochemical pActivity 8.0
- CDK4 (cyclin dependent kinase 4): biochemical pActivity 8.0
